# Human adenovirus 12 virus encoded endoprotease (Late protein 3)

Organism: Homo sapiens
Source: Enrichr library Virus-Host PPI P-HIPSTer 2020
Set type: human proteins that interact, or are predicted to interact, with a virus or viral protein
Resource: http://phipster.org/

Genes (25):
AP2A1, APP, ATM, BRCA1, DNAL4, DYNLL1, DYNLL2, ESR1, GRB2, HDAC1, NDUFA9, PCK1, SFN, SRC, STAT1, STAT3, SUMO2, UBC, UBD, YWHAB, YWHAE, YWHAG, YWHAH, YWHAQ, YWHAZ
